Organism: Mus musculus
Source: miEAA, GO Annotations indirect mature

microRNAs (48):
mmu-miR-340-5p, mmu-miR-369-3p, mmu-miR-34a-5p, mmu-miR-146a-5p, mmu-miR-495-3p, mmu-miR-107-3p, mmu-miR-697, mmu-miR-466l-5p, mmu-miR-1958, mmu-miR-34b-5p, mmu-miR-106b-5p, mmu-miR-124-3p, mmu-miR-466j, mmu-miR-669m-5p, mmu-miR-374b-5p, mmu-miR-17-5p, mmu-miR-223-3p, mmu-miR-34a-3p, mmu-miR-26a-5p, mmu-miR-3572-3p, mmu-miR-195a-5p, mmu-miR-124-5p, mmu-miR-466m-5p, mmu-miR-151-5p, mmu-miR-466i-5p,
mmu-miR-758-3p, mmu-miR-125b-5p, mmu-miR-326-3p, mmu-miR-669b-5p, mmu-miR-5110, mmu-miR-9-5p, mmu-miR-1936, mmu-miR-362-5p, mmu-miR-1929-5p, mmu-miR-466n-5p, mmu-miR-466k, mmu-miR-451a, mmu-miR-20a-5p, mmu-miR-466h-5p, mmu-miR-3074-2-3p, mmu-miR-324-5p, mmu-miR-377-3p, mmu-miR-466d-5p, mmu-miR-1192, mmu-miR-375-3p, mmu-miR-362-3p, mmu-miR-3072-3p, mmu-miR-329-3p

microRNA set: type B pancreatic cell development (GO:0003323)
